Gene list: 16790086-tableW1
Species: Homo sapiens
Database: Harmonizome dataset GeneSigDB Published Gene Signatures
Study: PMID:16790086
Link: http://genesigdb.org/genesigdb/signaturedetail.jsp?signatureId=16790086-tableW1
Set type: PubMedID
Association: gene-PubMedID associations by PubMedID of publication reporting gene signature
Measurement: association by data aggregation

Genes (238):
A2M, ABCB4, ABCB6, ABCC3, ABCC6, ACOT1, ACOX2, ACSL1, ACTB, ADRA2C, AGT, AKT2, ALDH3A1, ALDH3A2, ALPL, ANXA1, ANXA5, APEX1, APOA2, APOA4, APOE, AQP8, AR, ARAF, ARF3,
ARG1, ASS1, ATP2A2, ATP5F1A, BHMT, BLVRA, C4BPA, CA3, CALM3, CALR, CCND1, CD24, CDC42, CDKN1B, CEBPG, CGRRF1, CLK3, COL3A1, COX4I1, COX5B, CPD, CPT1A, CRK, CRP, CTSB,
CTSL, CYP17A1, CYP1A1, CYP7A1, CYP8B1, DAD1, DAP, DBI, DDR1, DHCR7, ECE1, ECHS1, EEF2, EGF, EGFR, EGR1, ENO1, FABP1, FABP7, FGF10, FGG, FMO1, FN1, FSHR, G6PD,
GADD45A, GALR1, GAPDH, GCLC, GCLM, GGH, GHR, GIP, GIPR, GK, GNA12, GNAI2, GNAO1, GOT1, GPT, GSR, GSS, GSTA1, GSTA2, GSTM2, GSTP1, H2AC14, HGF, HMGA1, HMGCS2,
HMOX2, HNF4A, HPRT1, HSD17B2, HSD17B7, HSPA2, HSPE1, HTR2B, HTT, ID2, ID3, IGF1, IGF1R, IGFBP1, IGFBP3, IL1R1, IL4R, IL6R, INHBE, INSR, IRS1, ITGB1, ITIH3, ITIH4, ITPR1,
KRAS, KRT8, LDHB, LDLR, LIF, LIFR, LIPC, MAK, MAP2K2, MAPK1, MAPK12, MAPK14, MAPK3, MAPK6, MET, MGMT, MR1, MT3, MYL6B, NAT2, NFIA, NFIX, NFKBIA, NOTCH2, NPM1,
NPR1, NQO1, NR1D1, NR1H4, NR2F6, NRP2, OGG1, PCK1, PDAP1, PDE3B, PDIA3, PDIA4, PFN1, PGK1, PKIA, PLA2G6, POLB, POR, PPARA, PPP2CA, PPP2CB, PRDX1, PRDX6, PRNP, PSEN1,
PTH1R, RAB14, RAB5A, RAB8A, RASA1, RBBP7, RBL2, RELA, RGN, RPL15, RPL24, RPL3, RPL6, RPLP0, RPS3, RPS9, RPSA, RXRA, SCN1B, SCP2, SDC2, SERPINA1, SERPINA3, SERPINH1, SLC17A1,
SLC1A5, SLC22A5, SLC25A4, SLC6A9, SLCO1A2, SOAT1, SOD1, SOD2, SP1, SPARC, ST13, STAT4, STIP1, SULT1B1, TAT, TCP1, TF, TFRC, TGFBR3, THRA, TMSB10, TNFRSF1A, TSPO, TUBA1A, TXN,
TXNRD1, UBC, UBE2B, UGT2B17, UGT2B7, UOX, VEGFA, VIM, YBX3, YWHAG, YWHAH, ZFP36, ZNF354A
